Set: PMC3731278-pone.0070442.s005.docx-0-down-regulation
Species: Homo sapiens
Database: Enrichr library Rummagene signatures
Study: PMC3731278
Set type: gene sets mined from supplementary tables of open-access papers
Resource: https://rummagene.com/

Labelled down (17):
BNC2, RFTN1, SH3BP4, ZNF280B, IGF1R, RAB23, AMOTL2, ARL4C, ELL, TBX1, BCL2, FRMD4A, AGO1, CHST10, MCMBP, ADGRL2, ELL2
